GO term: conditioned taste aversion
Species: Homo sapiens
Database: Gene Ontology annotations
Description: A conditioned aversion to a specific chemical compound as a result of that compound being coupled with a noxious stimulus.
Identifier: GO:0001661
Parent terms: is a feeding behavior; is a associative learning
Aspect: biological process
Evidence codes: IEA electronic annotation

Genes annotated directly (1):
- FOS (Fos proto-oncogene, AP-1 transcription factor subunit): involved in, IEA
